PMC9528698-NIHMS1835045-supplement-Supp Table 28 8.Xlsx-Control TTN-Gene TTN
Homo sapiens, Enrichr library Rummagene kinases

Study: PMC9528698
Set type: gene sets mined from supplementary tables of open-access papers
Resource: https://rummagene.com/

Genes (55):
- ADAMTS4 (ADAM metallopeptidase with thrombospondin type 1 motif 4)
- ADAMTS9 (ADAM metallopeptidase with thrombospondin type 1 motif 9)
- ADARB1 (adenosine deaminase RNA specific B1)
- APOD (apolipoprotein D)
- ARPC5 (actin related protein 2/3 complex subunit 5)
- CCL2 (C-C motif chemokine ligand 2)
- CDH19 (cadherin 19)
- CFD (complement factor D)
- COL13A1 (collagen type XIII alpha 1 chain)
- CX3CL1 (C-X3-C motif chemokine ligand 1)
- DHRS7 (dehydrogenase/reductase 7)
- DOCK10 (dedicator of cytokinesis 10)
- EDIL3 (EGF like and discoidin domains 3)
- EML1 (EMAP like 1)
- FGF12 (fibroblast growth factor 12)
- FN1 (fibronectin 1)
- G0S2 (G0/G1 switch 2)
- GADD45A (growth arrest and DNA damage inducible alpha)
- GEM (GTP binding protein overexpressed in skeletal muscle)
- GRIK1 (glutamate ionotropic receptor kainate type subunit 1)
- GRXCR2 (glutaredoxin and cysteine rich domain containing 2)
- HGF (hepatocyte growth factor)
- IGFBP5 (insulin like growth factor binding protein 5)
- IL4R (interleukin 4 receptor)
- KBTBD12 (kelch repeat and BTB domain containing 12)
- LRFN5 (leucine rich repeat and fibronectin type III domain containing 5)
- LRP4 (LDL receptor related protein 4)
- LYG2 (lysozyme g2)
- MAP3K8 (mitogen-activated protein kinase kinase kinase 8)
- MGST1 (microsomal glutathione S-transferase 1)
- MT-ND3 (mitochondrially encoded NADH dehydrogenase 3)
- MT1X (metallothionein 1X)
- MT2A (metallothionein 2A)
- MTHFD1L (methylenetetrahydrofolate dehydrogenase (NADP+ dependent) 1 like)
- MYOF (myoferlin)
- NDE1 (nudE neurodevelopment protein 1)
- NDUFA13 (NADH:ubiquinone oxidoreductase subunit A13)
- NTN4 (netrin 4)
- PAPPA2 (pappalysin 2)
- PDZRN4 (PDZ domain containing ring finger 4)
- PI15 (peptidase inhibitor 15)
- PLA2G2A (phospholipase A2 group IIA)
- PNRC1 (proline rich nuclear receptor coactivator 1)
- PRUNE2 (prune homolog 2 with BCH domain)
- RIN3 (Ras and Rab interactor 3)
- SEMA3D (semaphorin 3D)
- SNCG (synuclein gamma)
- SORBS3 (sorbin and SH3 domain containing 3)
- SSBP4 (single stranded DNA binding protein 4)
- STAC (SH3 and cysteine rich domain)
- STAMBPL1 (STAM binding protein like 1)
- STX16 (syntaxin 16)
- TGFBI (transforming growth factor beta induced)
- TGM2 (transglutaminase 2)
- THAP7 (THAP domain containing 7)
